antenna
Drosophila melanogaster, FlyBase phenotype annotations (phenotypic class, or the anatomical structure affected)

Paired, segmented, jointed, sensory appendage attached to the anterior of the head capsule, between the eyes.

Identifier: FBbt:00004511
Parent terms: is a appendage; is a ventral ectoderm derivative; part of adult antennal segment; part of adult external head
Child terms with annotated genes: segment of antenna (116); adult antennal sense organ (46)

Genes whose perturbation gives this phenotype (99):
- 18w (18 wheeler): 18w<Δ7-35> PMID:7600965; 18w<Δ1-82> PMID:7600965
- 8D2: 8D2<8D2> (ectopic, somatic clone) PMID:22095083
- Abd-B (Abdominal B): Abd-B<iab7-SGA>; Abd-B<r.hs> (distal) PMID:8105875; Abd-B<m.hs> (distal) PMID:8105875
- alc (alicorn): alc<Ad2> (adult stage, somatic clone) PMID:18562613; alc<Δ12.125> (adult stage, somatic clone) PMID:18562613
- Antp (Antennapedia): Antp<73b> PMID:27747411; Antp<Wu> PMID:3119426; Antp<hs.PHTA> PMID:1979525; 79 more
- Antp::Scr: Antp::Scr<ASH.hs> (heat sensitive) PMID:7900989; Antp::Scr<AmSC.hs.Tag:MYC> (heat sensitive) PMID:7900989; Antp::Scr<K26.hs> PMID:8101003; 2 more
- ash2 (absent, small, or homeotic discs 2): ash2<16> PMID:8889525; ash2<8> PMID:8889525; ash2<1> PMID:8889525; 6 more
- Asx (Additional sex combs): Asx<ku256> (somatic clone) PMID:17654717
- ato (atonal): ato<1> PMID:14706701; ato<1> PMID:11934862
- bab1 (bric a brac 1): bab1<PR10> PMID:7910551; bab1<PR11> PMID:7910551; bab1<PR30> PMID:7910551; 2 more
- bab2 (bric a brac 2): bab2<E1> PMID:7910551
- bowl (brother of odd with entrails limited): bowl<1> (ectopic, somatic clone) PMID:18662773
- btd (buttonhead): btd<MD808> PMID:14561634
- btv (beethoven): btv<1> PMID:37808471
- cg (combgap): cg<1> PMID:10976041
- Chi (Chip): Chi<45F> (somatic clone) PMID:20040493
- ci (cubitus interruptus): ci<n> PMID:10976042
- cos (costa): cos<H29> (cell non-autonomous, somatic clone) PMID:22677792; cos<H29> (somatic clone) PMID:22677792
- crm (cramped): crm<swa>; crm<1>; crm<7> PMID:9310333; 3 more
- cry (cryptochrome): cry<b> PMID:11357134
- ct (cut): ct<C145> (somatic clone) PMID:18820445
- CtBP (C-terminal Binding Protein): CtBP<87De-10> (somatic clone - Minute background) PMID:20730908
- dally (division abnormally delayed): dally<ΔP-301> PMID:8582281; dally<P1> PMID:8582281; dally<06464> PMID:8582281; 9 more
- dan (distal antenna): dan<ems3> PMID:12571108; dan<ems3> (somatic clone - Minute background) PMID:20730908
- danr (distal antenna-related): danr<ex35> (somatic clone - Minute background) PMID:20730908
- dfa (deformed antennae): dfa<1>
- dlg1 (discs large 1): dlg1<18> PMID:8830775
- Dll (Distal-less): Dll<PK> (distal) PMID:9573046; Dll<17> PMID:10603339; Dll<3> PMID:10603339; 10 more
- dlt (discs lost): dlt<A1> PMID:14667407
- dpp (decapentaplegic): dpp<d6> (ectopic) PMID:9691040
- dsh (dishevelled): dsh<6> PMID:8288125
- E2f1 (E2F transcription factor 1): E2f1<RNAi.C.UAS> PMID:19902126
- ebi (ebi): ebi<unspecified> PMID:22041576
- Eip93F (Ecdysone-induced protein 93F): Eip93F<5> PMID:22308414; Eip93F<6> PMID:22308414
- en (engrailed): en<1> PMID:6413277
- eor (extra organs): eor<1>; eor<6> PMID:4204880; eor<6>; 1 more
- ex (expanded): ex<e1> PMID:8269855; ex<l2ey>; ex<e1> (adult stage, somatic clone) PMID:27462444
- exd (extradenticle): exd<1> PMID:7635057
- ey (eyeless): ey<JD> PMID:12490563
- Eye (Eyeless dominant on 2): Eye<1>
- fng (fringe): fng<13> (somatic clone) PMID:10357895
- frc (fringe connection): frc<R29> PMID:11533661
- gig (gigas): gig<109> (somatic clone) PMID:11487649
- Gprk2 (G protein-coupled receptor kinase 2): Gprk2<pj1> PMID:18499458; Gprk2<EY09213> PMID:18499458; Gprk2<06936> PMID:18499458
- heca (headcase): heca<117> PMID:8575315; heca<50> PMID:8575315; heca<43> PMID:8575315; 1 more
- hh (hedgehog): hh<Mrt> (distal) PMID:7867491; hh<ts2> (heat sensitive) PMID:7969450
- hpa (hyperantenna): hpa<1>
- Hsp60C (Heat shock protein 60C): Hsp60C<1> PMID:16385159
- hth (homothorax): hth<RNAi.UAS> PMID:22912416; hth<C1> PMID:9565034; hth<Meis1-P2> PMID:11934862; 7 more
- hyd (hyperplastic discs): hyd<1> (heat sensitive) PMID:402295
- ke (kidney eye): ke<1>
- ken (ken and barbie): ken<1>
- kug (kugelei): kug<N103-2> PMID:39055932
- l(2)gd1 (lethal (2) giant discs 1): l(2)gd1<3> (pharate adult stage) PMID:7781886
- lace (lace): lace<k05305> PMID:10490662; lace<2> PMID:10490662
- LanA (Laminin A): LanA<25> PMID:8223265; LanA<81L> PMID:8223265; LanA<160> PMID:8223265; 1 more
- Lim1 (LIM homeobox 1): Lim1<R32.1> PMID:11076760; Lim1<R12.4> PMID:11076760; Lim1<R16.3> PMID:11076760; 9 more
- lin (lines): lin<G2> (somatic clone) PMID:19324031
- lz (lozenge): lz<235> PMID:8719770; lz<216> PMID:8719770; lz<114> (heat sensitive) PMID:8719770
- M(3)80 (Minute (3) 80): M(3)80<1> (heat sensitive) PMID:6795082
- mxc (multi sex combs): mxc<G43> PMID:7854313
- N (Notch): N<X81K1> (somatic clone) PMID:9043085; N<l1N-ts1> PMID:9043085
- nompC (no mechanoreceptor potential C): nompC<f00642> PMID:19666538
- obk (obake): obk<1> PMID:11806638
- oml (ommatidialess): oml<1>
- opa (odd paired): opa<7> (somatic clone) PMID:17329368
- Orco (Odorant receptor co-receptor): Orco<1> PMID:34237075; Orco<2> PMID:34237075
- pAbp (poly(A) binding protein): Pab<1>
- pan (pangolin): pan<ER1> PMID:9039917
- pb (proboscipedia): pb<Rev3.HSPB> (heat sensitive) PMID:9203141; pb<Q50K.αTub84B> PMID:9362475; pb<hs.PB> PMID:9203141; 9 more
- Pc (Polycomb): Pc<3> PMID:11493537; Pc<3> PMID:10354481; Pc<3> PMID:6813190
- Pcl (Polycomblike): Pcl<1> PMID:6813190; Pcl<3> PMID:6813190
- pho (pleiohomeotic): pho<c> (P-stage) PMID:8313991; pho<b> (P-stage) PMID:8313991
- Pino (Pinocchio): Pino<smi21F> PMID:15719418
- Pka-C1 (Protein kinase, cAMP-dependent, catalytic subunit 1): Pka-C1<H2> PMID:7867063
- pnr (pannier): pnr<VX6> (ectopic, somatic clone) PMID:10662640
- por (porcupine): por<PB16> PMID:8985181
- ptc (patched): ptc<C> (cell non-autonomous, somatic clone) PMID:22677792; ptc<S2> (somatic clone) PMID:22677792
- put (punt): put<10460> (pharate adult stage) PMID:9012514; put<62> (heat sensitive) PMID:9504926; put<135> PMID:9504926; 3 more
- rn (rotund): rn<7> PMID:2496007; rn<4> PMID:2496007; rn<10> PMID:2496007; 6 more
- Rw (Rough wing): Rw<1> (ectopic)
- Scm (Sex comb on midleg): Scm<82-01> (ectopic, somatic clone) PMID:25772304
- Scr (Sex combs reduced): Scr<C1> (ectopic, somatic clone) PMID:6961417
- shot (short stop): shot<H.3.2> (cell non-autonomous, somatic clone) PMID:34278244
- so (sine oculis): so<3> (adult stage, ectopic, somatic clone) PMID:22912416
- Spase12 (Spase 12-subunit): Spase12<C24> (somatic clone) PMID:23573290
- ss (spineless): ss<D116.1> PMID:9573046; ss<D114.2> PMID:9573046; ss<D114.3> PMID:9573046; 33 more
- sta (stubarista): sta<1> PMID:7916731
- Stat92E (Signal-transducer and activator of transcription protein at 92E): Stat92E<j6C8> (somatic clone) PMID:15254235
- sxc (super sex combs): sxc<1>
- tefu (telomere fusion): tefu<atm-6> (P-stage) PMID:15296750; tefu<atm-1> (P-stage) PMID:15296750; tefu<atm-3> (P-stage) PMID:15296750; 4 more
- tfd: tfd<1>
- tgo (tango): tgo<1> (somatic clone) PMID:10433921; tgo<6> (somatic clone) PMID:10433921; tgo<5> (somatic clone) PMID:10433921
- trp (transient receptor potential): trp<1> (heat sensitive) PMID:10366618; trp<7> (heat sensitive) PMID:10366618; trp<2> PMID:10366618
- trx (trithorax): trx<3> PMID:10224264; trx<Z11> PMID:10224264; trx<JY21> PMID:10224264
- tsh (teashirt): tsh<DMR.PP> (ectopic) PMID:9860999; tsh<Fe> (ectopic) PMID:9860999
- Ubx (Ultrabithorax): Ubx<Ib.hs> (heat sensitive) PMID:2105847; Ubx<IVa.hs> (heat sensitive) PMID:2105847; Ubx<ΔNN.hs> (heat sensitive) PMID:2105847; 2 more
- wg (wingless): wg<en11> PMID:10498678; wg<S84> PMID:9187086; wg<l-16> PMID:10498678; 3 more
- y (yellow): y<2PR1> PMID:7761470; y<69> PMID:7761470; y<2> PMID:7761470

Further genes annotated to more specific terms (80):
sn Or83c pinta Klp68D Osi23 eys Thar Dipr ac mir-279 Cep89 Ata Rcd4 Cby sona Dnai2 Diap1 Drice Pdh lawc fj Gug ninaG Or67d klu
santa-maria tilB slo Ubr3 Su(z)2 RpS10b CG42699 smo ck Dronc shi Bsb D art Snmp1 rst Trf2 Poxn sbb fz CAP Delta al pdm3 twy
ana3 Dnaaf4 lush Cad99C nompA Or47b thic mor Amt Kap3 trc csw fry Rh6 amos ham Eb1 ovo f lab C15 stout Ir8a rdhB sha
DCX-EMAP Klp64D rno sc wtl
